Relations of Homo sapiens GAREM1 in MSigDB transcription factor motif sets, through Pathway Commons

GAREM1 has its expression controlled by CEBPA; CEBPD; ELF1; ETS2; HNF1A; MTF1; SPI1; STAT5A; STAT6.